Organism: Homo sapiens
Source: ChEA3 tissue library, ovary
Content: genes co-expressed with the factor in samples of this tissue

Co-expressed genes (300):
RP11-426L16.10, PCDHB18P, RTN4R, MYADML2, FOXP3, LINC00431, CCT4P2, CTD-2535P7.1, VDAC1P3, WASF1P1, UBL5P4, HMGB3P9, AC004062.2, CTD-2562G15.2, CTC-320C6.1, PGAM1P13, RP11-326L9.2, AC006499.1, RPL32P34, FRG2MP, ARL5AP4, FUNDC2P4, RPL32P9, RP11-433C9.3, RP11-69H7.4,
FRG2DP, TUBBP9, CYP4F30P, ANKRD26P2, GOLGA2P4, AP000563.2, CNGA2, AC092570.3, RP11-24M17.5, NRBF2P3, PPP1R11P1, VSIG8, SIRPAP1, SMPD4P1, RP11-543B16.2, KNOP1P2, ZRSR2, DEFB132, RP5-937E21.8, XX-FW81066F1.2, RPL23AP86, RP4-614C10.1, AC011290.5, SC22CB-1E7.1, AP004290.1,
RP4-566D2.1, ANKRD36P1, KCNA6, RP11-460B17.1, IGHV3-60, RPL31P2, RP11-692M12.5, RP11-507M3.1, RP11-121C6.4, RP11-447L10.1, CCDC71, RP11-247I13.3, ZBTB48, GOLGA2P9, FOXO6, AC012358.4, BTBD6P1, RP11-365F18.3, AC073610.5, RP11-65J3.6, HNRNPA1P29, TUBA3C, ACTL7B, RPS4XP16, CLIP3,
AC090958.1, YPEL5P1, RP11-72I18.1, ZNF436, PRM2, B4GALNT4, IGHV1OR15-6, LHX1, NMD3P2, RXFP4, LL22NC03-24A12.9, C3orf18, PPP1R2C, PRM3, TMEM61, GLI2, UBQLN4, NTN3, FGF20, ST3GAL3, RP11-1H8.4, RP11-697E2.12, RP11-496I2.7, TRIOBP, SLC4A1APP1,
GLULP6, RP11-15E1.4, NUTM2B, TCF7L1, CGB1, ACVR1B, BRI3P1, FLRT1, RPEP4, KCNJ12, SNX21, KLK1, RP3-344J20.1, TECPR2, GAB4, MINDY1, LOC100421166, PHF5AP1, AHI1, IGLV1-36, TGFB3, OR7E103P, IGHV3OR16-10, DIO3, ARRDC1,
FOXD4, KRTDAP, CDKN1C, CCNB2P1, RP11-496I2.4, PRX, C1QTNF4, LLGL1, LCNL1, TSPAN19, HOXD13, SIX6, PTPN23, ARHGEF17, MIMS3P, MTND4P4, RHBDL3, RAD23BP2, GPR135, ALG1L10P, TCEA2, PDZD4, DNM1P51, AC112497.1, MAFIP,
RPSAP70, DNMT3L, AACSP1, LRPAP1, CTB-180A7.8, RP11-512F24.1, MED12, SLC6A8, CRIPAK, RPTOR, ACOT8, LRRTM1, LGI3, CRNN, LINGO3, TBL2, INTS1, FOXD4L1, POU4F2, NRXN2, TTYH3, COX7B2, RPS5P3, TMEM132E, RP11-335G20.7,
SUSD2, SPSB3, AC007389.1, FAM171A2, AL513122.1, DDX11, RP11-46I1.2, FAM181A, CH17-128G5.1, TSSK5P, ZIC4, NXF3, SLC34A3, ZSCAN25, RP11-49P4.7, C1QL4, RP11-555K2.2, LHB, PRSS36, AC004840.8, H4C10P, RP11-325L12.3, PCDHGA4, TPBGL, RAX2,
CD276, CENPVL3, PCDHA2, RP11-813B8.1, TSC2, MATN4, CACNB1, LCN8, LRRC4B, GOLGA6L7, TINCR, GSTP1P1, ARID3B, GATD3, UGT2A1, BTF3P11, PRPF31, GEMIN8P2, FOXP4, TLE5, GRK1, AC017028.1, CREBBP, VAX2, SLC22A12,
FAM43A, WDR24, RP11-670N15.2, NRTN, MPP3, CASKIN1, ACP4, RP11-720N19.1, PWP2, RP5-933K21.2, RP11-154D3.1, PRSS48, RP11-736N17.11, KRT8P41, GPR20, ALX4, ADRA2C, SLC19A1, IGHV3OR16-15, TMCC2, SCARF2, DLX3, ZNF703, GTPBP6, RP11-613E4.4,
H4C14, ZNF425, DLX4, AC007679.4, ARX, CD248, RP11-146F11.4, HNRNPA3, RNF152P1, KCNC1, RCN1P1, WNT9A, GSTM1, TBC1D25, RP11-403E24.1, RP11-686D22.3, ZBTB45P1, MGRN1, CPLANE2, FAM27E2, CMTM5, KRTAP5-6, GLIS2, RP13-395E19.4, NAA60,
DNAAF5, RP11-78H18.2, STK32C, ENO4, NTHL1, SHISA6, NHLRC4, EEF1B2P7, CCDC22, VASN, ZBTB12, UCK1, VPS37D, RP11-644F5.12, RP1-137F1.3, NRG2, MAPK8IP3, RAB6B, PGAP3, SIX5, RIPPLY1, ALK, AIFM2, PIP5KL1, CKLF-CMTM1

Transcription factor: DMRT3 (doublesex and mab-3 related transcription factor 3)
